long-chain fatty acid omega-hydroxylase activity
Sus scrofa, Gene Ontology annotations

Catalysis of the reaction: an omega-methyl-long-chain fatty acid + O2 + reduced [NADPH--hemoprotein reductase] = an omega-hydroxy-long-chain fatty acid + H+ + H2O + oxidized [NADPH--hemoprotein reductase]. A long-chain fatty acid has an aliphatic tail containing 13 to 22 carbons.

Identifier: GO:0102033
Parent terms: is a fatty acid omega-hydroxylase activity
Aspect: molecular function
Evidence codes: IEA electronic annotation

Genes annotated directly (3):
- CYP4V2 (cytochrome P450 family 4 subfamily V member 2): enables, IEA
- CYP4A24 (cytochrome P450 family 4 subfamily A member 24): enables, IEA
- CYP2U1 (cytochrome P450 family 2 subfamily U member 1): enables, IEA
